# ABplaa(WBbt:0006121)

Organism: Caenorhabditis elegans
Source: WormEnrichr library Anatomic Associations WormBase 2018
Set type: genes associated with an anatomical structure

Genes (20):
ceh-16 ceh-43 cnd-1 egl-18 elt-6 inx-3 mes-3 mrg-1 nhr-2 pes-1 plp-1 scc-1 sdz-33 sdz-36 sdz-4 sun-1 tbx-8 tbx-9 ten-1 unc-40
